# CG7099 (uncharacterized protein) (part 2 of 2)

Organism: Drosophila melanogaster
Source: GTRD 18.06
Method: at least one ChIP-seq meta-cluster of the factor in the promoter, -1000 to +100 bp from the transcription start site

Bound genes, continued:
CG12863, Taldo, CR43240, snoRNA:Psi28S-2622, tRNA:Glu-CTC-1-1, sgll, tRNA:Gln-CTG-2-5, sli, mam, CG32547, mir-4942, bmm, Sema5c, AspRS, beta'COP, CG11444, Dbp73D, Pde8, fwd, Stlk, CG10417, Ir40a, tRNA:Glu-TTC-1-5, CG33144, EMC3,
Ssu72, cnc, prage, Pmvk, CG17660, bel, CG31211, brv3, CG2691, lncRNA:CR44127, dah, RpS5a, ND-B8, Ogdh, Nelf-A, CG13850, mRpL2, tRNA:Arg-ACG-1-6, CG13775, Rubicon, kuz, Taf9, tej, CG33453, FucT6,
l(2)SH0834, CG3104, peb, CG1544, Aatf, AIMP3, Sxl, tRNA:Gly-GCC-1-11, eIF2Bepsilon, alph, SNRPG, CG14253, kud, rols, CG1622, Vha100-2, Mec2, Pus1, mRpS31, nonA, Prp40, Hsp68, CG2852, Cyt-b5, Hem,
nclb, CG33080, dsd, ssp2, Sirt4, Acsx1R, CG46315, tRNA:Ile-AAT-1-8, ey, Abp1, CG32221, FAM21, EDTP, tRNA:Val-CAC-2-5, Irc, l(2)34Fd, CG43190, Hacl, MED21, tRNA:Pro-AGG-1-6, r-l, sei, asRNA:CR45264, Snx3, FBgn0259979,
CG17110, ttm50, tRNA:Leu-AAG-1-4, ball, Toll-7, CG42788, CG14322, tRNA:Asn-GTT-1-2, Mef2, Ptp69D, Ppt2, tRNA:Ala-TGC-1-1, SdhC, ssx, Cyp40, P5cr-2, imd, Osbp, Rif1, Pez, EcR, Myd88, Spec2, snoRNA:M, Mvk,
InR, Sfp24F, CG4291, frj, Aps, Asph, CG4896, Pym, CG30156, TrxT, Pfk, CG7168, CCT4, tRNA:Thr-AGT-1-6, mt:ND3, Dis3, CG10433, CG13501, Sara, FBgn0265180, CG15601, Hsc70-4, RpS23, Kul, Ptp10D,
ClpP, CG12104, disco, Spps, CG10435, tRNA:Asp-GTC-3-1, E2f2, sd, CG14478, Ufd4, MFS10, rictor, S6k, sp3, Naglu, Trpm, bun, tRNA:Met-CAT-1-1, SppL, CG8321, CG8788, RpLP0-like, CG4598, tty, Zcchc7,
Set1, cpo, tRNA:Met-CAT-2-1, Galphao, ifc, Atg18b, Men, jumu, kri, kermit, CG46321, snama, spz, snoRNA:U14:30Eb, stx, CG13751, Edc3, eEF1delta, CG1637, SsRbeta, Cals, CG8531, Ras85D, CG43072, Polr3B,
tRNA:Met-CAT-1-2, lncRNA:CR44966, pths, HP5, obe, Arp53D, TBC1D5, lncRNA:CR45321, Chpf, Idh3b, Dhpr, asRNA:CR45135, Cdc27, unc-4, sra, tra2, emc, mei-38, Dic1, mtd, RpS14b, Sec61gamma, tRNA:Leu-AAG-1-2, bves, eIF1,
tRNA:Lys-TTT-2-1, CrebA, Pcif1, eIF2Bdelta, tRNA:Asn-GTT-1-3, CSN3, Tim10, CG1416, IntS2, RpL18A, lncRNA:CR43242, cindr, CG10904, Skp2, UbcE2M, Hph, Prtl99C, asRNA:CR43425, CG7006, tRNA:Ala-CGC-1-2, Nf-YC, Gnmt, asRNA:CR44989, CG8414, Tnpo,
bbg, alpha4GT1, Lnpk, Or67b, CG14304, mib2, snoRNA:CG31191-a, eIF2Balpha, CG5973, numb, CR14798, CG10395, conu, CG5541, Tom40, Blos1, tRNA:Ser-TGA-1-1, CG8064, Myo61F, Npl4, Vha26, tRNA:Ser-GCT-2-4, Vha55, gbb, CG6153,
CG4630, tRNA:Phe-GAA-1-3, nop5, Coq2, Golgin245, Pgk, rno, Ttc7, Hs6st, Sec61beta, CG9776, CG2685, FBgn0015393, CG11123, snoRNA:Psi28S-1180, asRNA:CR43629, Patr-1, Ssadh, Ibf2, PCNA, Zmynd8, DnaJ-60, ttv, Cyt-b5-r, LBR,
snoRNA:Me28S-A2113, CG17202, CG9801, LanB1, chif, CG2765, Apt1, lin-28, Taf3, alt, Rop, FBgn0030294, tRNA:Ser-CGA-1-2, Nca, tRNA:Tyr-GTA-1-6, CG14435, Hsp27, Sgf29, CG44838, Mfe2, GlyRS, Sfxn2, CG5676, Ets97D, Megf8,
Polr1A, elm, Pka-R1, Fer1HCH, dsx, CG7227, Vps45, CHES-1-like, CG12123, Septin5, Dok, bon, tRNA:iMet-CAT-1-4, CG1998, wgn, Xpd, wg, CG13893, CG1492, rho-6, fog, PIP4K, CG32579, Mocs2B, polo,
Axs, whd, CG14710, mub, del, CG2225, Mccc1, P58IPK, TpnC73F, nemy, Nup98-96, CG1360, CG34203, AP-1gamma, Mppe, FBgn0267727, His4:CG31611, tRNA:Trp-CCA-2-5, Nopp140, Nup54, lncRNA:CR44458, Paics, Polr3C, SREBP, Amun,
cert, dally, CG14207, MFS15, CG4119, CG15019, Itgbn, Gabat, Poc1, Vinc, egh, lncRNA:CR44763, CG11180, CG7943, east, CG45100, fng, Gprk1, CG4594, Cdc6, p120ctn, mfrn, tRNA:Asp-GTC-1-2, Pino, SMC1,
Bro, CG32590, tRNA:Leu-AAG-1-3, CG7724, Rnf146, CG14561, snRNA:U1:82Eb, Lrch, Spn88Eb, CG42724, tRNA:iMet-CAT-1-1, RpL37A, CG30094, CG8578, CG11417, CG7101, CCKLR-17D3, Glut4EF, ergic53, SrpRalpha, c12.1, Bicra, CG7655, CG30380, CG14965,
mir-986, Mur11Da, asp, Pbp49, snoRNA:Me28S-U2134a, CG6791, vas, zetaCOP, chico, CheB93a, Oat, tRNA:Gln-TTG-1-2, FBgn0264751, Taz, CG11052, CG3309, stl, TM9SF2, Sap47, FBgn0259234, cu, Ocrl, lncRNA:CR42657, CG5569, Tailor,
Saf-B, 128up, Pgant7, NSD, lncRNA:CR44759, PRAS40, dom, fz4, FBgn0038341, CG6928, ana2, CG15208, lncRNA:CR44938, hop, Ctr9, PIG-N, tRNA:Val-TAC-1-2, RpS30, simj, mus301, apt, CG12541, tRNA:Leu-CAG-1-7, Pms2, CG13631,
AsnRS, CG31223, tgo, Epg5, neur, FBgn0263039, Elp4, tRNA:Lys-TTT-2-4, CG13088, CG42699, msl-3, CG12702, RpS16, eIF2A, yellow-f2, Imp, fax, CG11122, ras, mRpL41, CG5953, CG42680, Vha68-1, kra, FBgn0263755,
Sod2, snoRNA:Me28S-U2134b, CG44044, lncRNA:CR43626, CG5888, udd, homer, Gprk2, wek, Ge-1, lncRNA:CR46268, Mat1, PolE2, CG11638, CG4853, snRNA:U11, Nrg, MnM, Arfip, CG1486, mRpL4, Phs, CG1943, Vamp7, opa,
Nedd8, mge, IntS6, Secp43, kis, Klp10A, bin3, FBgn0003888, CG1024, CtsF, tRNA:Lys-CTT-1-2, Ndae1, mew, Iswi, CG32573, Pc, ReepB, Irp-1A, Eglp4, CG9135, CG11885, CG17528, Alg9, CG1172, Boot,
Vps28, ush, ImpL2, RpL36A, CenB1A, corolla, CG33217, jvl, CG1835, CG5721, fzr, Eip63E, GLaz, Eh, Scsalpha2, FBgn0028974, Scm, mRpL11, wcy, lncRNA:roX1, CG15404, CG10055, Kat60, GstS1, Cadps,
mRpL45, Sobp, SmB, CG13784, CG9485, AIMP2, uncNacbeta, lncRNA:CR45463, Lk6, l(2)k01209, Mdh1, sty, Gbeta76C, mia, lncRNA:CR45997, Vps13B, Miga, RpS4, CG3430, NaPi-III, Orc5, asRNA:CR45714, RpS28a, Rab8, lmgB,
CG5916, ksh, RpL41, N, Tm1, Mgat4a, RpL23A, CG42512, hppy, CG33155, CG33679, Vps52, PMCA, mir-11182, vig2, Srp14, px, CG7650, Ccdc85, krimp, CG2694, Shawn, TTLL4A, Cdc50, toc,
cdi, tsh, CG11178, CkIIalpha, Srlp, CCHa1-R, blp, Syx16, CG14220, fl(2)d, CG6766, CG8516, CG13032, Eo, tRNA:Gly-GCC-1-6, Ntf-2r, Ciz1, lncRNA:CR45251, ArfGAP1, Su(H), Sirt2, CG12237, CG10543, pr, snoRNA:Me28S-A1666a,
tRNA:Ser-CGA-1-3, CG42673, snoRNA:Me28S-G3255a, Patronin, Zyx, tay, Hex-A, tRNA:Glu-TTC-1-4, Dhc64C, Tmf, CG8765, CG4984, Phb1, ITP, Saf6, CG8176, Trm7-32, asRNA:CR43957, CG33791, alpha-Cat, CG11456, mof, CG10445, Prosalpha5, lncRNA:CR45267,
FBXO11, PRL-1, CG14130, Cyp6a9, CG12236, CG7458, CIAPIN1, dgt5, fs(1)K10, Pcmt, cmet, snoRNA:Or-aca4, kz, Cont, CG33169, Ipk2, CD98hc, Smyd4-3, RpL24, Pde11, Gga, snoRNA:Me28S-A774b, Tak1, Phm, betaGlu,
CG31075, emb, Pvr, Bre1, ScsbetaG, CG31798, lncRNA:CR44831, CG6707, SLIRP1, piwi, lncRNA:CR45297, Chsy, Spg7, Irk1, CG33981, Bka, DIP2, Hmt4-20, CG8112, tRNA:Phe-GAA-1-4, AttD, CG32243, CG8306, CG4820, apolpp,
BicD, lncRNA:CR44895, CG32647, lncRNA:CR44727, Ype, lectin-28C, CG3609, CG1532, mnb, mRpL43, Drp1, CG8298, CG9536, CG43102, plum, CG7483, Fam92, spen, CG34288, MYPT-75D, lncRNA:CR44206, Mps1, lncRNA:CR44994, RpS14a, RhoU,
BORCS7, wol, fus, tRNA:Asn-GTT-1-4, Pi4KIIIalpha, Sar1, Prosalpha3, CG5290, Ggamma30A, CG3308, CG17746, CG6650, DPCoAC, arr, put, CCT1, crb, Usp15-31, BRWD3, Srp54k, snoRNA:Or-CD11a, Rab27, CG12547, eIF3d1, FBgn0033075,
Rpn1, CG1354, Yeti, tRNA:Lys-CTT-1-10, CG7849, CG11839, tank, CG31301, Kyat, Atpalpha, fsd, CG7369, RNaseX25, CG16989, Mekk1, smo, gukh, CycC, tRNA:Arg-TCG-2-4, mRpS6, CG12935, Phf7, TAF1C-like, Dfd, bark,
CG5149, CG5715, RfC3, Rme-8, Ent1, CG18508, RpL14, Acsx2, tRNA:Ile-AAT-1-4, CG4282, Gbs-70E, CG8173, Brms1, LanA, COX7AL2, vig, tRNA:Leu-AAG-1-1, Mybbp1A, Tollo, ghi, slgA, srp, l(1)G0289, prg, AMPdeam,
Arp10, asRNA:CR45396, Prx3, Creld, mRpS16, Tg, Ada2b, Crtc, hth, CG33095, Smn, tRNA:Val-AAC-2-1, CG13531, CG14995, DUBAI, spri, CG17841, Aldh7A1, CG12054, CG30484, Ccdc114, MFS18, kibra, snoRNA:Me28S-G980, CG10616,
CG1513, tRNA:Ala-CGC-1-1, mir-4918, eIF4E1, CG5535, Pop4, CG32708, mir-275, CG9992, Tsp26A, Zdhhc8, lilli, Pdp1, eIF2alpha, CG33096, RhoL, CG31793, RpS7, CG6429, Atg16, Rgl, CG10565, Zw, tRNA:Pro-AGG-1-1, Pp1-87B,
CG34253, Rsbp15, CG7326, CG12895, Trmt112, CG14795, snoRNA:Me18S-C1096, Csp, PGRP-LE, Ykt6, Ptp61F, RpL5, RYBP, CG8441, CG7694, bic, sax, ScsbetaA, Rrp46, lncRNA:CR43256, Gdap2, CG7987, wake, lola, Ino80,
Pomp, Cyp1, ena, lobo, CG8206, CG42516, FBgn0026370, CG10631, CG1902, tRNA:Gly-TCC-1-2, Nost, Sec63, tRNA:Asp-GTC-1-8, SMC3, nolo, Klc, CG44325, Gk2, CG3587, CG42674, CG34001, prod, asRNA:CR44982, smash, qkr54B,
FBgn0262511, CG15514, frtz, glu, CG33792, RpS6, lncRNA:CR46258, gol, Ets21C, tRNA:Ser-AGA-2-5, Gmap, tRNA:His-GTG-1-2, CG34015, FBgn0038421, CheB93b, stai, tef, elB, Vha16-1, eIF3b, CG40228, lncRNA:CR45352, CG10738, CG4615, snoRNA:Me28S-C3227a,
Enoph, Rcd2, Pep, FRG1, mei-S332, PolA1, snoRNA:Psi28S-1175a, CG11788, eIF5B, CG6409, ph-d, CG3815, Arf1, CG1271, Ric, Lpin, lncRNA:CR45717, CG34005, CG2906, ArgRS, CG12849, CG42260, ci, RpL6, X11L,
CG5478, BCL7-like, FBgn0261014, wge, CG13096, C3G, Phb2, par-6, tRNA:CR32123:Psi, CG8230, RhoGAP93B, AdipoR, CG34132, mol, snoRNA:Psi28S-2949, l(3)psg2, sle, CG15771, CG15375, B4, CG14990, lncRNA:CR46006, CG12608, Gp93, tei,
RpL37-1, crm, PolA2, Rai1, Golgin97, CG12698, cana, fmt, Pex13, Ten-m, Fis1, drpr, Maf1, cyst, ken, CG4269, CG7029, Men-b, lncRNA:marge, tRNA:His-GTG-1-4, aft, Ubi-p63E, CG9300, CtsL4, pds5,
CG42535, CG3626, shtd, eIF3a, Grx5, CG17078, lncRNA:CR46336, CG2712, Hr3, Mmp1, CG34299, Ranbp16, cerv, Abcd1, CG12560, Bap55, beag, lncRNA:CR45054, Kap-alpha1, hh, CG12929, CycH, rdx, Atxn7, CG14085,
sstn, Fmr1, mthl3, hiw, ATPsynC, CG10177, GlnRS, CG9386, CG5767, CG14903, ems, CG9875, CG10465, Plc21C, Egfr, Hrb87F, ox, tRNA:Gln-CTG-2-4, CG8545, mr, IKKbeta, Setx, CG11883, sip3, Traf4,
Syx7, Nop60B, squ, Mvl, CG32066, Uhg2, Dhdds, Ubr1, Df31, tou, Wdr62, Dpm3, lbe, Ythdc1, FBgn0031821, mRpL13, pxb, CG31493, CG42740, tRNA:Lys-CTT-1-1, CG9304, chic, CG1529, Vha13, Naa15-16,
CG7133, Tmtc3, E2f1, CG8249, CG12391, ssp3, ND-49, l(3)73Ah, snoRNA:Or-CD11b, asRNA:CR44368, Eaf, CG33672, tRNA:Met-CAT-1-4, Naa30A, mir-14, CG8152, RpL21, Bdp1, ewg, pigs, Hsc70-5, tRNA:Glu-TTC-1-2, c11.1, PlexB, tRNA:Pro-AGG-1-5,
CG4360, CalpA, CG7530, asRNA:CR42871, par-1, Nf1, SecS, mod(mdg4), tRNA:Asp-GTC-1-9, tRNA:Ile-AAT-1-3, CG3847, pes, Rab30, mbt, Dys, Fmo-2, CG3909, Cpes, Tfb1, tRNA:Gly-GCC-1-13, Remo, CG6325, RpL35A, CG4806, Cubn2,
eRF1, Srp9, TM9SF4, GCS2alpha, asRNA:CR42547, FBgn0014002, RpL35, z, GM130, out, Galphas, CG11975, BEAF-32, CG32832, tRNA:Asn-GTT-1-8, RabGGTa, snRNA:U1:95Ca, step, Tim23, trbd, CG4733, crim, su(w[a]), CSN4, CG17219,
CG6724, snRNA:U5:35D, Lsm12a, Sox14, CG2224, net, Diap1, Elp2, tRNA:Gln-CTG-2-3, CG42306, snoRNA:Me18S-A1576, CG1648, tRNA:Leu-CAA-2-1, Ns3, rb, asRNA:CR44031, skd, Tim8, Mettl3, Psf3, CG5174, BTBD9, Trpgamma, CG4496, MCU,
rgr, fab1, tRNA:Arg-ACG-1-4, Hnf4, Syx17, CG10098, CG9902, Gapvd1, CR43670, Pvf2, sdk, Shrm, CG13623, Ts, geminin, PDCD-5, Wdr37, CG30289, Frl, ZnT41F, Moe, mir-34, Oatp30B, AMPKalpha, mtSSB,
asRNA:CR44843, FBgn0036998, TfIIS, wuho, Ntan1, tRNA:Asp-GTC-1-5, CG33111, cue, anne, CG2124, Uba5, Hasp, CG11050, CG4610, Ltn1, CG45086, Sec61alpha, RpS10b, Anp, CG40045, cyr, CG4174, pAbp, psq, Mob2,
CG17490, Usp7, DAAM, CrebB, CG3386, CG42340, LpR2, arx, RpL31, Meics, mRpS7, Rab14, Oseg5, mth, CG2186, CG15120, wmd, CG32679, snoRNA:229, Xpc, kug, LRP1, CG14036, CG45085, tRNA:Ile-AAT-1-2,
Nubpl, mir-995, kdn, FBgn0086047, roq, mRpL1, Usp32, mir-303, CG9107, tRNA:Thr-CGT-1-1, CG5276, Obp99b, CG6236, mRpL10, CG14210, hdm, nwk, Tango2, CG33941, CG5828, Tsen34, Vps8, CHOp24, SCaMC, Clic,
CG4332, mRpS28, Paris, 14-3-3epsilon, Ubqn, CG17597, asRNA:CR43257, CG7914, tRNA:Arg-TCG-2-1, INPP5E, CG7182, CG6126, Cln7, FBgn0260441, CNBP, Mlc-c, CG6966, Khc, Rtf1, CG9775, pippin, nej, lncRNA:CR46064, IntS8, CG4080,
iPLA2-VIA, Git, Ras64B, Obp47b, CG10561, Syt14, RpS10a, CG6693, MED26, CG9988, Strip, Ibf1, porin, SH3PX1, CG7137, CG17493, Dscam1, tow, Trf4-1, CG3156, Lmpt, asRNA:CR46082, Naa20A, sced, FBgn0265193,
CG42526, CG9426, SAK, Pof, CG10462, tRNA:Asn-GTT-1-10, PIG-C, asRNA:CR43469, ckn, Ctl2, CG13430, tRNA:Asn-GTT-1-6, Sou, ATP7, CG5708, Cam, Cap-G, Pfdn5, His3.3A, Ugt316A1, CG3038, CG12107, rl, Gpdh1, CG13365,
tinc, sbm, ttk, CG2321, KdelR, CG7382, CG3625, ATP8A, lncRNA:CR46243, ssh, Nmda1, CG34310, mRpL42, mRpL16, Uba1, CG17207, lncRNA:CR44714, CG33272, Mst36Fa, CG31974, lncRNA:CR43958, Aduk, CG10405, tRNA:Leu-TAG-1-1, mthl14,
asRNA:CR45131, CG6788, fbp, AGO3, tRNA:Ala-AGC-2-3, mre11, RpL17, ocm, CG3862, Septin4, CG1628, lncRNA:CR33963, HGTX, Ak2, CG1662, Ace, PlexA, mib1, Ada, Adgf-A, Nhe3, slx1, CG12617, Ccm3, Jra,
klar, Kpc2, CR40190, mor, RasGAP1, CG3407, Poxm, Duba, lncRNA:CR43604, Lrp4, tRNA:Ile-TAT-1-1, tRNA:Gly-TCC-2-2, CG30015, Nup37, cpa, Trap1, lncRNA:CR44441, CG5250, tRNA:Pro-TGG-1-3, lncRNA:CR45939, Rim2, betaCOP, asRNA:CR45806, Tet, rdgA,
tRNA:Gly-GCC-1-5, modSP, CG43796, tRNA:Ala-AGC-1-1, smp-30, Unr, CG2076, Hecw, CG43163, CG15439, CG8642, spirit, ave, Rab21, PGAP5, Act42A, dmpd, Prp3, CG5555, CG6833, Inos, CycT, side-II, tRNA:Leu-CAG-1-8, CG33474,
CG40006, snoRNA:Me28S-G3081a, FBgn0033465, mir-3643, lncRNA:CR44749, CG33203, Gyf, shi, ana1, lncRNA:CR44784, CG42676, RpL7A, Fbl6, dmGlut, sgg, Ubc10, CG6470, glec, Lim1, Crk, CG5323, D19B, Actbeta, unk, gro,
CG10139, egg, CG34183, lncRNA:CR44526, Fic, snoRNA:Psi28S-3327a, dos, RpS8, tRNA:Gly-GCC-1-1, ari-1, Vang, hrm, CG7565, CysRS, CG5793, Mbs, VhaSFD, tRNA:Asp-GTC-1-7, CG34347, lolal, CG46306, Caf1-180, Cbl, RpL22, Non2,
boca, CG14326, Baldspot, r2d2, CG34021, SF2, sordd1, MFS3, CG31807, CG7945, CG5439, lncRNA:CR43907, RpL39, CG3061, CG7523, CG15822, CG17928, CLIP-190, edl, Hcf, AP-2sigma, CG32772, tRNA:Ala-AGC-2-1, CG32814, Manf,
fra, CG3021, ATP6AP2, RpS28b, inv, RpS27, CG42496, HDAC4, Pop2, CG43341, Bap60, twz, CG4364, olf186-M, OstDelta, Dlic, Liprin-alpha, CG4239, mfr, Ip6k, Tsp39D, CG34054, Gs1, CG15317, Tob,
snoRNA:U3:54Ab, CG18273, cbt, pre-mod(mdg4)-O, trol, ClpX, sigmar, aub, vtd, GstE12, snoRNA:Or-CD11c, RpL27A, tai, lqfR, Mau2, CG7639, CG2767, Nmnat, Ten-a, DCTN4-p62, CG8839, CG14200, Or88a, CG11601, Upf1,
Indy, Adf1, asRNA:CR45108, bol, Ripalpha, conv, CG3408, HSPC300, trx, Pef, Taf8, Spred, Not1, how, CG43062, nub, grk, CG2246, Act5C, vap, CG14411, asRNA:CR46005, CG14292, CG11134, lncRNA:CR32218,
CG30427, COX7C, RIC-3, CG18135, Cdk12, SelG, CG6729, CG31279, Alg-2, snoRNA:Psi18S-176, PAN3, tRNA:Ala-AGC-2-7, CG1663, RpL11, MED9, Jwa, asRNA:CR44029, Gip, FBgn0027885, RpL12, phtf, Clamp, Ttc19, tweek, nrv1,
REPTOR, CG4452, EMC7, janA, aus, DnaJ-H, CG42554, RtcB, mir-4962, mRpS18C, CG12395, Sgt, lncRNA:CR43911, Etfb, sba, Nup205, mtsh, Ald1, Npc1a, CG8617, MESR6, CG9915, asRNA:CR46070, Prp8, CG2701,
lncRNA:CR30055, CG7656, Sap-r, Gfat2, CG5877, dpr20, Eip75B, car, Eph, CG14762, Grip84, CG9380, UQCR-11, trc, AIMP1, ERp60, CG15891, Nepl4, Dyro, fwe, THADA, tRNA:Ile-TAT-1-2, Pten, Sf3b2, CG31516,
Nup153, Cka, enok, Nipped-A, abd-A, Mkk4, CG8289, Mks1, CG1571, scf, fray, tRNA:Thr-AGT-2-1, CCT6, CG31743, Prps, CG10600, mms4, U2af50, alc, CG32161, Spx, strat, Sgt1, CG30389, CG41099,
Agpat3, Elp3, ast, Hydr2, FER, hang, sno, cora, Pgant5, tRNA:Leu-CAA-1-1, shn, tRNA:Leu-CAA-2-3, CG32263, Cdc7, CG34133, robo2, yki, superdeath, CG8281, CG5292, Rilpl, trbl, grn, CG43844, lncRNA:CR42646,
CG9166, RIOK2, Tom20, CG7011, pnt, Tpr2, Dp1, Gar1, CG17683, CG31344, CG9752, tRNA:Tyr-GTA-1-7, AnxB9, Npc2b, CG14757, CG4622, Chc, Cyfip, MCTS1, CG2217, CG6843, Gen, Uck, stil, Neb-cGP,
disco-r, eIF4G2, rogdi, lncRNA:CR42719, mbc, His3.3B, schlank, Nsf2, CG6421, Naa40, Psc, pon, sick, NdufA3, vers, pad, Rbbp5, lncRNA:CR45363, CG13667, CG13707, CG9849, lncRNA:CR32582, CG1910, hpo, Bin1,
CG8837, Gyc76C, CG6073, CG12567, CG3085, eIF5, Mccc2, CG2909, p24-1, CG9003, CG5056, rngo, wac, CG14434, CG17230, lncRNA:CR44218, CG6154, Sf3b1, MFS17, Rad23, Surf4, beta4GalT7, CG3356, Cbs, CG31898,
CG12974, agt, Rab26, Lint-O, Adk2, CG13949, l(3)04053, puc, Pfas, CaMKII, CG8003, crq, MCPH1, lncRNA:CR43650, RhoGAP19D, CG42832, CG18011, mRpS14, snoRNA:U14:30Ea, Efa6, CG15536, Pp2B-14D, Oga, myd, crn,
Pkc98E, Lamtor1, vib, Lhr, CG9331, Brd8, CG31122, CG18170, CG7646, Caper, CG31688, lost, shrb, CG3040, lncRNA:CR45215, CG2082, Cyp6a20, Prosalpha6, Pdp, CG1764, CG11655, TTLL5, Ip259, RpS29, Dronc,
gb, beta-PheRS, Hmr, mamo, beat-Ia, sol, Psf2, tRNA:Asp-GTC-1-3, Drat, Ero1L, csw, CG15747, FBgn0050497, Tsp3A, CG15465, CG7824, T48, Lcp9, Scgalpha, CG43886, Btnd, mRpS11, tRNA:Tyr-GTA-1-8, asRNA:CR45126, mir-4978,
jp, CG13603, CG5327, CG7341, Mms19, ZnT63C, CG15743, sncRNA:641, Nup75, CG7430, krz, sofe, CG33465, da, CheA56a, pit, FBgn0039177, CG30394, Reg-2, mRpL18, Top1, GlcAT-S, Polr2I, lncRNA:CR44679, mir-4949,
siz, CG1582, CG11779, CG17266, tRNA:Lys-CTT-1-7, CG13369, mTor, Hr39, Nop17l, CG1812, CG12121, Atx2, loco, vsg, CG8908, ebd1, Dlg5, bys, Karybeta3, Hmgcr, BOD1, RpL30, CG16972, tRNA:Asn-GTT-1-7, CG2991,
mRpL40, Su(dx), spidey, Cep97, gzl, CG4645, Pak, zpg, eIF6, Vsx2, RN-tre, Polr2F, MED27, Tbp, Jupiter, CG15213, Set, Reck, mir-994, Taf10, CG6891, morgue, CG2247, ytr, CG34355,
Lamp1, fz3, Spf30, Nelf-E, mir-2496, CG4502, Cul2, CG16903, E(Pc), CG31457, RhoGAPp190, Acsl, Mtmr6, Diap2, Bruce, Rap2l, Tnks, Yip1d1, sni, COX7A, pre-mod(mdg4)-N, mahe, snz, fz, beta-Spec,
wnd, tRNA:Ile-AAT-1-1, CG3009, CG5033, Pde9, E(var)3-9, CG43191, CG8188, Fancm, fs(1)N, Hcs, CG34313, Ect3, DCTN5-p25, twr, CG6923, Mkrn1, e(y)3, CG12219, CG5726, mir-4912, Cyt-c1, Cyp4e2, asRNA:CR45928, syd,
scaRNA:MeU5-G38, tRNA:Thr-AGT-1-5, Sirup, CG31287, ND-B14.5A, Use1, kek1, CG5273, CR33222, pic, snoRNA:Dek-a, CG18766, CG9328, lncRNA:CR43995, Rdh1, CG32473, MESR3, RpL19, CG11608, CG9917, plu, Sik3, dx, tRNA:Lys-CTT-1-4, jagn,
hts, Plp, Bap170, lncRNA:CR44619, CG7744, sktl, tRNA:Thr-TGT-2-3, vari, tRNA:Val-CAC-1-1, mmy, asRNA:CR45612, Utx, CG31125, crp, CG3638, lncRNA:CR44655, qtc, Btk, yem, pum, tRNA:Trp-CCA-2-2, RpL38, brat, ppl, blw,
tRNA:Ile-AAT-1-6, CG10011, CG13192, mh, Prx2, PAN2, CG8366, Gnf1, CG3337, CG11882, sl, lectin-33A, Letm1, NTPase, RpLP2, grsm, E(bx), shot, SWIP, CG6961, CG31626, Arms, Roc1a, Nf-YB, tRNA:Glu-TTC-1-1,
ND-MLRQ, CG10321, lmgA, CG34345, CG11964, RpL24-like, CG9393, M6, CG2993, Cdk1, ph-p, CG7745, CG14764, gce, TfIIEalpha, SmE, RpS24, mir-4980, Rpt6, jing, bsf, NijB, CG10232, lute, lncRNA:CR45187
